microRNA set: nephron morphogenesis
Species: Homo sapiens
Database: miEAA, miRPathDB GO Biological process mature

microRNAs (23):
- hsa-miR-125a-5p
- hsa-miR-126-3p
- hsa-miR-140-5p
- hsa-miR-145-5p
- hsa-miR-153-3p
- hsa-miR-196b-5p
- hsa-miR-199a-5p
- hsa-miR-200b-3p
- hsa-miR-200c-3p
- hsa-miR-203a-3p
- hsa-miR-205-5p
- hsa-miR-21-5p
- hsa-miR-212-3p
- hsa-miR-29a-3p
- hsa-miR-29b-3p
- hsa-miR-29c-3p
- hsa-miR-34a-3p
- hsa-miR-34c-5p
- hsa-miR-378a-3p
- hsa-miR-429
- hsa-miR-451a
- hsa-miR-574-3p
- hsa-miR-744-5p
